microRNA set: ZNF418
Species: Homo sapiens
Database: miEAA, NPInter mature

microRNAs (5):
- hsa-miR-145-3p
- hsa-miR-365a-3p
- hsa-miR-5195-3p
- hsa-miR-920
- hsa-miR-940
